GSKIP
Homo sapiens, miEAA, NPInter mature

microRNAs (2):
- hsa-miR-107
- hsa-miR-103a-2-5p
